Factor: EMSY (EMSY transcriptional repressor, BRCA2 interacting) (part 1 of 3)
Species: Homo sapiens
Database: GTRD 20.06
Method: at least one ChIP-seq meta-cluster of the factor in the promoter, -1000 to +100 bp from the transcription start site

Bound genes (8291):
7SK, AAAS, AAK1, AAMDC, AAMP, AAR2, AARS2, AARSD1, AASDH, AATF, ABCA11P, ABCA15P, ABCA17P, ABCA5, ABCA7, ABCA8, ABCB11, ABCB7, ABCB8, ABCB9, ABCC1, ABCC10, ABCC2, ABCC3, ABCC5,
ABCC5-AS1, ABCC8, ABCD4, ABCE1, ABCF1, ABCF2, ABHD12, ABHD13, ABHD14A, ABHD14A-ACY1, ABHD14B, ABHD16A, ABHD17B, ABHD5, ABI2, ABL1, ABRAXAS2, ABT1, AC000035.1, AC002064.2, AC002101.1, AC002310.2, AC002550.1, AC003991.1, AC004156.1,
AC004160.1, AC004471.1, AC004702.1, AC004771.3, AC004839.2, AC004908.2, AC004982.1, AC005280.1, AC005288.1, AC005332.4, AC005342.1, AC005394.1, AC005520.5, AC005523.1, AC005616.1, AC005618.1, AC005696.1, AC005703.1, AC005725.1, AC005740.4, AC005899.8, AC006058.3, AC006116.4, AC006159.2, AC006299.1,
AC006369.2, AC006449.6, AC006483.2, AC006974.1, AC007029.1, AC007038.2, AC007308.1, AC007495.1, AC007497.1, AC007603.1, AC007663.3, AC007785.1, AC007923.1, AC008115.1, AC008443.3, AC008572.1, AC008588.1, AC008686.1, AC008735.2, AC008764.6, AC009133.2, AC009133.4, AC009318.2, AC009480.1, AC009720.1,
AC009806.1, AC009961.1, AC010105.1, AC010319.3, AC010327.5, AC010333.3, AC010504.1, AC010761.1, AC010761.6, AC010768.2, AC010809.3, AC010834.1, AC011445.2, AC011481.1, AC011498.1, AC011815.1, AC011939.3, AC012055.1, AC012313.7, AC012313.9, AC012557.1, AC012615.5, AC013451.2, AC013549.3, AC013549.4,
AC015795.1, AC015802.4, AC015849.2, AC015911.2, AC015917.2, AC016027.1, AC016252.1, AC016257.1, AC016526.4, AC016597.2, AC016738.1, AC016773.1, AC016866.2, AC018638.7, AC018755.1, AC018755.4, AC018926.1, AC020551.1, AC020765.2, AC020910.5, AC020934.2, AC021351.1, AC021422.1, AC021860.1, AC022001.2,
AC022079.1, AC022400.4, AC022509.4, AC023137.1, AC023347.1, AC023509.3, AC023510.1, AC024475.1, AC025262.1, AC025287.2, AC025287.3, AC025766.1, AC025947.1, AC026191.1, AC026367.2, AC026471.4, AC026785.3, AC026803.2, AC027097.2, AC027279.2, AC027288.1, AC027373.1, AC027644.3, AC027801.3, AC034102.3,
AC034102.7, AC034206.1, AC034229.1, AC036222.2, AC044839.2, AC044849.1, AC060234.3, AC061975.1, AC064805.1, AC067930.1, AC068196.1, AC068205.2, AC068473.5, AC068580.1, AC068790.3, AC068831.6, AC069185.1, AC069213.1, AC073288.1, AC073314.1, AC073342.2, AC073508.3, AC073530.1, AC073575.1, AC074029.3,
AC074044.1, AC078795.1, AC078802.1, AC078850.2, AC078852.2, AC079305.3, AC079801.1, AC080013.5, AC082651.4, AC083801.2, AC083880.1, AC083900.1, AC087190.2, AC087241.4, AC087362.1, AC087439.2, AC087521.3, AC090206.1, AC090503.2, AC090607.5, AC090844.2, AC091167.5, AC091271.1, AC091814.1, AC091946.2,
AC091965.1, AC092068.1, AC092130.1, AC092171.4, AC092295.1, AC092720.1, AC092944.1, AC093249.2, AC093424.1, AC093503.1, AC093512.1, AC093620.1, AC093726.2, AC093903.1, AC095057.2, AC096992.2, AC099482.1, AC099541.1, AC100778.3, AC100807.2, AC100835.1, AC103702.1, AC103808.3, AC103858.2, AC104063.1,
AC104129.1, AC104463.1, AC104506.1, AC104653.2, AC104662.2, AC106744.2, AC106822.1, AC108693.2, AC109462.1, AC112220.2, AC112721.2, AC112907.3, AC113133.1, AC113331.1, AC113418.1, AC114488.3, AC114489.1, AC114956.3, AC116036.2, AC118553.1, AC118755.1, AC120024.1, AC120042.1, AC123595.2, AC123912.2,
AC125494.1, AC126121.2, AC126175.2, AC126177.3, AC131934.1, AC132192.1, AC132872.3, AC133550.3, AC133552.5, AC134349.1, AC134772.1, AC135048.3, AC135050.5, AC135279.4, AC137630.2, AC137630.3, AC139491.3, AC139493.2, AC139530.1, AC139887.1, AC145285.3, AC211476.2, AC217774.2, AC231533.1, AC233992.3,
AC239868.3, AC242426.2, AC242426.3, AC243571.2, AC243773.2, AC243965.2, AC245014.3, AC245052.1, ACAA2P1, ACACB, ACAD10, ACAD11, ACAD9, ACADSB, ACAP3, ACBD3, ACCS, ACIN1, ACO2, ACOT13, ACOT2, ACOX2, ACOX3, ACOXL-AS1, ACP1,
ACP2, ACP3, ACSF2, ACSF3, ACSL6, ACSM1, ACSM3, ACSM4, ACTB, ACTL6A, ACTMAP, ACTR1B, ACTR3C, ACTR6, ACTRT3, ACVR1, AD000671.3, ADAM12, ADAM28, ADAM29, ADAM9, ADAMTS10, ADAMTS2, ADAMTS3, ADAP2,
ADAR, ADAT2, ADAT3, ADCK1, ADD2, ADD3, ADGRE1, ADGRE3, ADGRF3, ADGRL1, ADGRL1-AS1, ADH4, ADI1, ADIPOR1, ADIPOR2, ADK, ADNP, ADNP2, ADO, ADORA1, ADORA3, ADPGK, ADPGK-AS1, ADPRHL1, ADPRM,
ADPRS, ADRA1D, ADRM1, ADSL, ADSS1, ADSS2, AF111167.1, AF127936.1, AF129075.2, AFF4-DT, AFG2A, AFG2B, AFMID, AFP, AFTPH, AGA, AGBL3, AGBL4, AGFG2, AGK, AGK-DT, AGL, AGO1, AGO3, AGPAT1,
AGPAT5, AGPS, AGPS-DT, AGR2, AGTRAP, AHCTF1, AHCY, AHCYL1, AHCYL2, AHI1, AHI1-DT, AHSA1, AHSA2P, AHSG, AIDA, AIDAP2, AIF1, AIFM1, AIFM2, AIM2, AIMP1, AIMP2, AIP, AIRIM, AK5,
AK6, AKAP1, AKAP1-DT, AKAP10, AKAP17A, AKAP19, AKAP3, AKNA, AKR1B1, AKR1B10, AKR7A2, AKT1S1, AKT2, AKTIP, AL008635.1, AL008636.1, AL020996.1, AL022067.1, AL023284.4, AL023803.3, AL031118.1, AL031665.2, AL034428.1, AL035427.1, AL049597.2,
AL049780.2, AL078605.1, AL109614.1, AL109811.4, AL110292.1, AL118558.3, AL121652.1, AL121906.1, AL132657.1, AL132857.1, AL133330.1, AL133445.2, AL133467.2, AL133551.1, AL135787.1, AL135910.1, AL138694.1, AL138767.1, AL138820.1, AL138900.1, AL139035.1, AL139099.1, AL139237.1, AL139288.1, AL157392.4,
AL158817.1, AL158835.2, AL161668.1, AL161937.1, AL162171.1, AL162274.1, AL162311.3, AL162591.2, AL163051.2, AL353708.1, AL353708.3, AL354696.1, AL354977.1, AL355075.4, AL355303.1, AL355490.2, AL356488.2, AL358781.1, AL358933.1, AL359378.1, AL359710.1, AL359792.1, AL359878.1, AL359921.2, AL365205.3,
AL365436.2, AL390774.2, AL390962.1, AL391069.3, AL391422.2, AL442067.2, AL450468.2, AL451070.1, AL451085.1, AL451137.2, AL512604.3, AL513122.2, AL589642.2, AL589765.2, AL589990.1, AL590787.1, AL592430.2, AL592431.2, AL596094.1, AL596188.1, AL627171.1, AL645608.1, AL645941.1, AL669970.2, AL691403.2,
AL713965.1, AL731577.2, AL732314.6, ALAS1, ALDH1A1, ALDH1A2, ALDH1L1, ALDH3A2, ALDH4A1, ALDH6A1, ALDOA, ALG1, ALG10, ALG10B, ALG11, ALG14, ALG2, ALG3, ALG5, ALG8, ALG9, ALKBH1, ALKBH2, ALKBH3, ALKBH3-AS1,
ALKBH6, ALKBH7, ALKBH8, ALS2, ALX3, ALYREF, AMBP, AMBRA1, AMD1, AMDHD1, AMDHD2, AMELX, AMOTL1, AMPD3, AMZ2, AMZ2P1, ANAPC1, ANAPC10, ANAPC11, ANAPC13, ANAPC15, ANAPC2, ANAPC4, ANAPC5, ANAPC7,
ANGPT1, ANGPTL6, ANK2, ANK3, ANKAR, ANKFY1, ANKHD1, ANKHD1-DT, ANKHD1-EIF4EBP3, ANKIB1, ANKMY2, ANKRA2, ANKRD1, ANKRD11, ANKRD12, ANKRD13A, ANKRD13C, ANKRD13C-DT, ANKRD17, ANKRD17-DT, ANKRD24, ANKRD33BP1, ANKRD36, ANKRD40, ANKRD42,
ANKRD42-DT, ANKRD44, ANKRD46, ANKRD49, ANKRD54, ANKRD61, ANKS1B, ANKS3, ANKUB1, ANO10, ANO6, ANTKMT, ANTXR2, ANXA11, ANXA2, ANXA2R-AS1, ANXA3, AOPEP, AP000350.5, AP000365.1, AP000894.4, AP001043.1, AP001062.2, AP001099.1, AP001107.5,
AP001180.2, AP001198.2, AP001267.1, AP001267.4, AP001442.1, AP001972.2, AP002008.1, AP003064.1, AP003170.4, AP003419.3, AP003469.3, AP003692.1, AP004609.1, AP005131.3, AP005137.2, AP005262.2, AP005329.3, AP006545.2, AP1AR, AP1G1, AP1M1, AP1M2, AP1S1, AP2A2, AP2B1,
AP2S1, AP3B2, AP3M1, AP3S1, AP3S2, AP4E1, AP4M1, AP5M1, AP5Z1, APBA3, APBB1IP, APBB2, APBB3, APEX1, APEX2, APH1A, API5, APIP, APLNR, APLP1, APMAP, APOBEC3A, APOBEC3C, APOC1, APOO,
APOOL, APPL2, APRT, APTX, AQP7, AQR, ARAP1, ARAP3, ARCN1, AREL1, ARF1, ARF3, ARF4, ARF6, ARFGAP1, ARFGAP2, ARFGAP3, ARFGEF2, ARFIP1, ARFIP2, ARFRP1, ARG2, ARHGAP1, ARHGAP11A, ARHGAP11B-DT,
ARHGAP12, ARHGAP17, ARHGAP19, ARHGAP19-SLIT1, ARHGAP25, ARHGAP26, ARHGAP28, ARHGEF1, ARHGEF10, ARHGEF12, ARHGEF2, ARHGEF25, ARHGEF3, ARHGEF33, ARHGEF37, ARHGEF6, ARHGEF7, ARHGEF9, ARID1A, ARID1B, ARID3A, ARID3B, ARID4A, ARID4B, ARIH2,
ARL1, ARL13B, ARL14EP, ARL16, ARL2, ARL2-SNX15, ARL5B, ARL6IP1, ARL6IP6, ARL8B, ARLNC1, ARMC1, ARMC5, ARMC6, ARMC8, ARMCX3, ARMH3, ARMH4, ARNT, ARPC1A, ARPC3, ARPC4, ARPC4-TTLL3, ARPC5, ARPC5L,
ARPP19, ARPP21, ARRDC1-AS1, ARRDC3, ARRDC3-AS1, ARSK, ARV1, ASAH2, ASB16-AS1, ASB5, ASB6, ASB7, ASB8, ASB9, ASCC1, ASCC2, ASCC3, ASF1A, ASF1B, ASH1L, ASH2L, ASIC1, ASPH, ASPM, ASPSCR1,
ASXL1, ASXL2, ATAD1, ATAD2, ATAD2B, ATAD3A, ATAD3B, ATAD5, ATE1, ATF1, ATF2, ATF4, ATF5, ATF6, ATF6-DT, ATF6B, ATF7, ATF7-NPFF, ATF7IP, ATF7IP2, ATG10, ATG101, ATG12, ATG13, ATG14,
ATG16L1, ATG16L2, ATG2A, ATG3, ATG4A, ATG4B, ATG4C, ATG4D, ATG5, ATG7, ATL2, ATM, ATMIN, ATP11A, ATP11B, ATP11C, ATP13A1, ATP13A3, ATP13A4, ATP1A1, ATP1A1-AS1, ATP1B1, ATP2A2, ATP2B1, ATP2B4,
ATP2C1, ATP5F1D, ATP5IF1, ATP5MC1, ATP5MC2, ATP5ME, ATP5MF, ATP5MF-PTCD1, ATP5MG, ATP5MJ, ATP5MK, ATP5PB, ATP5PBP8, ATP5PD, ATP5PF, ATP5PO, ATP6AP1, ATP6AP1-DT, ATP6AP2, ATP6V0A1, ATP6V0A4, ATP6V0B, ATP6V0C, ATP6V0D1, ATP6V0D1-DT,
ATP6V1A, ATP6V1C1, ATP6V1D, ATP6V1E1, ATP6V1E2, ATP6V1G1, ATP6V1G2, ATP6V1G2-DDX39B, ATP6V1H, ATP7B, ATP9B, ATPAF2, ATPSCKMT, ATR, ATRAID, ATXN10, ATXN1L, ATXN2, ATXN2-AS, ATXN2L, ATXN3, ATXN7L1, ATXN7L3, AUP1, AURKA,
AURKAIP1, AURKB, AXIN2, AZIN1, B3GALNT2, B3GALT9, B3GAT3, B4GALNT1, B4GALT6, B4GALT7, BABAM1, BACC1, BACH2, BAG1, BAG4, BAG5, BAG6, BAHD1, BAIAP2, BAIAP3, BANF1, BANP, BAP1, BASP1, BASP1-AS1,
BATF2, BAX, BAZ1B, BBIP1, BBOF1, BBS1, BBS10, BBS2, BBS4, BBS9, BCAN-AS2, BCAP29, BCAS2, BCAS3, BCAT1, BCAT2, BCCIP, BCDIN3D, BCKDHA, BCKDHB, BCL10, BCL2L11, BCL2L13, BCL2L2, BCL2L2-PABPN1,
BCL3, BCL6, BCL9, BCL9L, BCLAF1, BCYRN1, BDNF-AS, BDP1, BECN1, BEND6, BEST1, BEST3, BET1, BET1L, BFAR, BHLHE40-AS1, BICD1, BICRAL, BIN1, BIN3, BIRC5, BLCAP, BLM, BLMH, BLOC1S1,
BLOC1S2, BLOC1S5, BLOC1S5-TXNDC5, BLOC1S6, BLTP1, BLTP2, BLVRB, BLZF1, BMP1, BMP2K, BMS1, BMS1P4, BMS1P4-AGAP5, BNIP1, BNIP2, BOC, BOD1, BOD1L1, BOLA1, BOLA3, BOLA3-DT, BORCS7, BORCS8, BPGM, BPHL,
BPNT1, BRAF, BRAP, BRCA1, BRD10, BRD2, BRD7, BRD8, BRD9, BRF1, BRF2, BRI3, BRIP1, BRIX1, BRK1, BRMS1, BROX, BRPF1, BRWD1, BRWD3, BSDC1, BTAF1, BTBD10, BTBD19, BTBD9,
BTF3, BTK, BTN2A1, BTN2A2, BTN2A3P, BTN3A2, BTN3A3, BTNL12P, BUB1, BUB1B, BUD13, BUD13-DT, BUD23, BUD31, BYSL, BZW1, BZW2, C10orf143, C10orf88, C11orf40, C11orf52, C11orf65, C11orf68, C11orf71, C12orf43,
C12orf60, C12orf76, C14orf93, C15orf40, C15orf61, C16orf95, C16orf95-DT, C17orf100, C17orf114, C17orf75, C18orf32, C19orf38, C19orf44, C19orf47, C19orf48P, C19orf53, C1D, C1GALT1C1, C1orf105, C1orf122, C1orf198, C1orf216, C1orf35, C1orf52, C1orf54,
C1orf74, C1QB, C1QC, C1QTNF6, C1RL, C1S, C20orf203, C21orf58, C22orf39, C22orf46P, C2CD2L, C2CD3, C2CD5, C2orf42, C2orf69, C2orf78, C3AR1, C3orf38, C3orf86P, C4BPAP2, C4orf46, C5, C5orf15, C5orf22, C6orf120,
C6orf52, C6orf62, C6orf89, C8G, C8orf33, C8orf44, C9orf163, C9orf43, C9orf72, C9orf78, C9orf85, CA11, CAAP1, CAB39L, CABIN1, CACNA1B-AS2, CACNA1D, CACNB2, CACTIN, CACUL1, CACYBP, CAGE1, CALCOCO1, CALHM3, CALM2,
CALM3, CALN1, CALR3, CALU, CAMK2G, CAMKMT, CAMTA1, CAMTA2, CAND1, CANX, CAP1, CAPN1, CAPN1-AS1, CAPN10, CAPN15, CAPN2, CAPS2, CAPZA1, CARD8, CARD8-AS1, CARHSP1, CARMIL1, CASC3, CASK, CASKIN2,
CASP10, CASP9, CASS4, CASTOR3P, CATIP, CATSPERD, CAV2-DT, CBLL1, CBLL1-AS1, CBR1, CBR3, CBR3-AS1, CBR4, CBX4, CBX5, CBX6, CBX8, CC2D2A, CC2D2B, CCAR1, CCAR2, CCDC12, CCDC121, CCDC124, CCDC13-AS2,
CCDC137, CCDC142, CCDC146, CCDC150, CCDC152, CCDC157, CCDC158, CCDC159, CCDC162P, CCDC163, CCDC167, CCDC169, CCDC169-SOHLH2, CCDC174, CCDC186, CCDC190, CCDC191, CCDC25, CCDC28A, CCDC28A-AS1, CCDC34, CCDC38, CCDC43, CCDC47, CCDC51,
CCDC57, CCDC59, CCDC66, CCDC71, CCDC73, CCDC77, CCDC80, CCDC83, CCDC85C, CCDC86, CCDC88A, CCDC88B, CCDC9, CCDC90B, CCDC92B, CCDC97, CCKAR, CCL26, CCM2, CCNA2, CCNB1IP1, CCNB3, CCNC, CCND3, CCNDBP1,
CCNG2, CCNH, CCNK, CCNL1, CCNL2, CCNQ, CCNT1, CCNT2, CCR3, CCSER2, CCT4, CCT5, CCT6A, CCT6B, CCT6P1, CCT7, CCT8, CCZ1, CCZ1P1, CD163L1, CD2AP, CD33, CD53, CD59, CD69,
CD99L2, CDADC1, CDC123, CDC16, CDC20, CDC20-DT, CDC20B, CDC23, CDC25B, CDC25C, CDC26, CDC27, CDC40, CDC42BPA, CDC42BPB, CDC42SE1, CDC45, CDC50A, CDC5L, CDC6, CDC7, CDC73, CDCA2, CDCA3, CDCA5,
CDCA7L, CDCA8, CDIN1, CDIP1, CDIPT, CDIPTOSP, CDK1, CDK10, CDK11A, CDK11B, CDK12, CDK13, CDK14, CDK17, CDK19, CDK2AP2, CDK4, CDK5RAP1, CDK5RAP2, CDK7, CDK8, CDKAL1, CDKL1, CDKL3, CDKN2C,
CDON, CDRT8, CDS2, CDV3, CDYL, CEBPB, CEBPZ, CELA2B, CELF1, CENPB, CENPBD1P, CENPC, CENPE, CENPF, CENPH, CENPI, CENPK, CENPL, CENPP, CENPQ, CENPS, CENPS-CORT, CENPU, CENPW, CENPX,
CEP162, CEP170, CEP192P1, CEP20, CEP295, CEP350, CEP44, CEP57, CEP57L1, CEP63, CEP76, CEP85, CEP89, CEP95, CEPT1, CERT1, CES2, CES5A, CETN2, CETN3-AS1, CFAP107, CFAP119, CFAP251, CFAP263, CFAP298,
CFAP298-TCP10L, CFAP299, CFAP36, CFAP410, CFAP418-AS1, CFAP43, CFAP44, CFAP52, CFAP57, CFAP68, CFAP69, CFAP74, CFAP91, CFAP97, CFB, CFDP1, CFL1, CFL1P1, CFLAR, CFLAR-AS1, CGGBP1, CGRRF1, CHADL, CHAF1A, CHCHD1,
CHCHD2, CHCHD2P1, CHCHD3, CHCHD5, CHCHD7, CHD1, CHD2, CHD3, CHD4, CHD8, CHERP, CHGA, CHIC1, CHIC2, CHID1, CHIT1, CHKB, CHKB-DT, CHLSN, CHM, CHMP1A, CHMP1B, CHMP2A, CHMP4A, CHMP4B,
CHMP6, CHMP7, CHP1, CHRNA6, CHRNB1, CHST8, CHSY1, CHTF8, CHUK, CHURC1, CHURC1-FNTB, CIAO1, CIAO2A, CIAO2B, CIAO3, CIAPIN1, CIBAR1, CIC, CIDECP1, CIP2A, CIPC, CIZ1, CKAP2L, CKAP5, CKMT2-AS1,
CKS1B, CKS2, CLASP1, CLASP2, CLBA1, CLCA2, CLCF1, CLCN3, CLCN6, CLCN7, CLDN25, CLDND1, CLDND1-AS1, CLEC16A, CLEC2B, CLEC2D, CLEC3B, CLEC7A, CLHC1, CLIC1, CLIC2, CLINT1, CLIP1, CLIP4, CLK2,
CLK3, CLN3, CLN5, CLN8, CLNS1A, CLOCK, CLP1, CLPB, CLPTM1, CLPTM1L, CLPX, CLTA, CLTC, CLTCL1, CLU, CLUH, CMAS, CMTM2, CMTM6, CMTR1, CNBD2, CNEP1R1, CNN3, CNNM2, CNNM3,
CNNM4, CNOT1, CNOT10, CNOT2, CNOT3, CNOT4, CNOT6, CNOT6L, CNOT7, CNOT8, CNP, CNPPD1, CNPY2, CNPY4, CNR1, CNRIP1, CNST, CNTD1, CNTNAP2, CNTRL, CNTROB, COA1, COA3, COA4, COA5,
COA6, COA6-AS1, COA7, COA8, COASY, COG1, COG2, COG3, COG4, COG5, COG7, COG8, COIL, COL10A1, COL12A1, COL16A1, COL18A1-AS2, COL1A1, COL4A2, COL7A1, COLQ, COMMD1, COMMD2, COMMD3, COMMD3-BMI1,
COMMD4, COMMD5, COMMD6, COMMD9, COPA, COPB2, COPB2-DT, COPE, COPS2, COPS4, COPS5, COPS6, COPS7A, COPS7B, COPS8, COPS8-DT, COPS9, COPZ1, COQ3, COQ4, COQ5, COQ6, COQ7, COQ7-DT, COQ8A,
COQ8B, COQ9, CORIN-AS1, COSMOC, COX10, COX10-DT, COX11, COX15, COX16, COX17, COX18, COX19, COX4I1, COX5A, COX5B, COX6A1, COX6B1, COX6B1P6, COX6C, COX7A2, COX7A2L, COX7B, COX7C, COX8A, COXFA4,
CP, CPA6, CPAP, CPB2-AS1, CPEB1, CPEB4, CPOX, CPPED1, CPS1, CPSF1, CPSF2, CPSF3, CPSF4, CPT1C, CRADD, CRAMP1, CRBN, CREB1, CREB3, CREB3L1, CREB3L4, CREB5, CREBBP, CREBL2, CREBZF,
CREG1, CREM, CRHBP, CRIM1, CRIPT, CRIPTO3, CRISP1, CRK, CROCC, CROCCP2, CRPPA, CRTAP, CRTC3, CRTC3-AS1, CRY1, CRYAB, CRYBA2, CRYBA4, CRYGS, CRYL1, CRYM, CRYZ, CS, CSAG1, CSAG4,
CSDE1, CSF1, CSF2RB, CSHL1, CSMD1, CSNK1A1, CSNK1G1, CSNK1G2, CSNK1G3, CSNK2A1, CSNK2B, CSPP1, CSTF1, CSTF2, CSTF2T, CSTPP1, CTCF, CTDNEP1, CTDP1, CTDP1-DT, CTDSPL2, CTNNA1, CTNNA1-AS1, CTNNA2, CTNNA3,
CTNNBIP1, CTNNBL1, CTNND1, CTNS, CTR9, CTSA, CTSC, CTSD, CTSK, CTTN, CTTNBP2, CTU1, CTU2, CUL2, CUL3, CUL4A, CUL4B, CUL5, CUTC, CUX1, CUZD1, CWC15, CWC22, CWC25, CWC27,
CWF19L1, CWF19L2, CXCL13, CXCL8, CXXC1P1, CYB561, CYB561A3, CYB561D1, CYB561D2, CYB5B, CYB5D1, CYB5D2, CYB5R4, CYB5R5, CYC1, CYCS, CYCSP55, CYLD, CYP19A1, CYP1B1-AS1, CYP2R1, CYP46A1, CYP4F3, CYP51A1, CYP51A1-AS1,
CYREN, CYRIB, CYSRT1, CYTH1, CYTH2, CYTH3, CYTH4, CYTOR, CYYR1-AS1, DAAM1, DAB2, DAD1, DAGLB, DALRD3, DANCR, DAP3, DAPP1, DARS1, DARS2, DAXX, DBF4, DBF4B, DBNL, DBP, DBR1,
DBT, DCAF1, DCAF10, DCAF11, DCAF13, DCAF15, DCAF17, DCAF5, DCAF6, DCAF8, DCAKD, DCBLD2, DCDC1, DCLRE1A, DCLRE1C, DCP1A, DCP1B, DCPH1, DCTN1, DCTN2, DCTN3, DCTN4, DCTN5, DCTN6, DCTN6-DT,
DCUN1D5, DCX, DDA1, DDAH2, DDB1, DDHD2, DDOST, DDR1, DDTP1, DDX1, DDX10, DDX11, DDX11-AS1, DDX18, DDX19A, DDX19A-DT, DDX19B, DDX21, DDX23, DDX25, DDX27, DDX31, DDX39A, DDX39B, DDX39B-AS1,
DDX3X, DDX41, DDX42, DDX43P3, DDX46, DDX47, DDX49, DDX5, DDX51, DDX52, DDX55, DDX55P1, DDX56, DDX59, DEAF1, DECR1, DEDD2, DEFA9P, DEFB110, DEFB113, DELE1, DENND2B, DENND2D, DENND3, DENND4C,
DENND5B, DENND5B-AS1, DENND6A, DENR, DEPDC1B, DEPDC5, DERA, DERL1, DERL2, DESI1, DET1, DGAT1, DGAT2L6, DGCR6L, DGCR8, DGKA, DGKD, DGKG, DGLUCY, DGUOK, DHDDS, DHFR2, DHPS, DHRS1, DHRS2,
DHRS7B, DHRS9, DHTKD1, DHX16, DHX29, DHX30, DHX33, DHX35, DHX37, DHX38, DHX40, DHX57, DHX58, DHX8, DIABLO, DIAPH1, DIAPH3, DICER1, DIDO1, DIO1, DIP2B, DIS3, DIS3L, DIS3L2, DLAT,
DLD, DLEU1-AS1, DLG1, DLG2, DLG4, DLGAP1-AS6, DLGAP4, DLL1, DLST, DLX1, DMAC2, DMAC2L, DMAP1, DMGDH, DMTF1, DMTN, DMWD, DMXL1, DMXL2, DNA2, DNAAF10, DNAAF19, DNAAF3, DNAAF5, DNAAF8,
DNAH12, DNAH9, DNAI1, DNAI4, DNAJB1, DNAJB11, DNAJB12, DNAJB13, DNAJB6, DNAJC11, DNAJC13, DNAJC16, DNAJC17, DNAJC19, DNAJC2, DNAJC24, DNAJC25, DNAJC25-GNG10, DNAJC27, DNAJC27-AS1, DNAJC30, DNAJC7, DNAJC8, DNAJC9-AS1, DNASE1L3,
DNASE2B, DNHD1, DNM1, DNM2, DNTTIP1, DNTTIP2, DOCK5, DOCK8-AS1, DOHH, DOK1, DOLPP1, DONSON, DOP1A, DPAGT1, DPCD, DPF3, DPH1, DPH2, DPH3, DPH5, DPH5-DT, DPH6, DPH6-DT, DPH7, DPM1,
DPM2, DPM3, DPP3, DPP4, DPP8, DPP9, DPY19L4, DPY30, DR1, DRAM2, DRAP1, DRC3, DRC4, DRC9, DRG1, DRG2, DROSHA, DRP2, DSE, DST, DSTYK, DTD1, DTD2, DTWD1, DTYMK,
DUS1L, DUS2, DUS3L, DUS4L, DUSP10, DUSP13B, DUSP14, DUSP19, DUSP21, DUT, DVL2, DXO, DYM, DYNC1I2, DYNC1LI1, DYNC1LI2, DYNC2H1, DYNC2I1, DYNLL1, DYNLRB2, DYNLT2, DYRK1B, DYRK3-AS1, DYSF, DZANK1,
DZIP3, E2F3, E2F4, E2F6, E4F1, EAF1, EAF2, EAPP, EARS2, EBAG9, EBLN3P, EBNA1BP2, ECD, ECE2, ECI2, ECPAS, ECSIT, ECT2, EDC3, EDC4, EDDM13, EDEM2, EDF1, EDRF1, EDRF1-DT,
EEA1, EED, EEF1A1, EEF1A1P23, EEF1AKMT1, EEF1AKMT2, EEF1AKMT3, EEF1B2, EEF1D, EEF1E1, EEF2, EEFSEC, EEPD1, EFCAB11, EFCAB14, EFCAB7, EFHB, EFHC1, EFL1, EFTUD2, EGF, EGFLAM-AS4, EGLN3, EHD1, EHD2,
EHD4, EHF, EHHADH, EHHADH-AS1, EHMT1, EIF1AD, EIF1B, EIF2A, EIF2AK2, EIF2AK3, EIF2AK3-DT, EIF2B1, EIF2B3, EIF2B4, EIF2B5, EIF2D, EIF2S1, EIF2S2, EIF2S3, EIF3A, EIF3B, EIF3D, EIF3E, EIF3F, EIF3G,
EIF3H, EIF3I, EIF3J, EIF3J-DT, EIF3K, EIF3M, EIF4A1P4, EIF4A2, EIF4A3, EIF4B, EIF4E2P1, EIF4E3, EIF4ENIF1, EIF4G2, EIF5, EIF5A, EIF5A2, EIF5B, EIF6, EIPR1, ELAC2, ELAPOR1, ELAVL1, ELF1, ELF2,
ELK4, ELL, ELMO1, ELMOD2, ELMOD3, ELOA, ELOC, ELOVL5, ELP3, ELP4, ELP5, ELP6, EMC1, EMC1-AS1, EMC10, EMC2, EMC3, EMC4, EMC6, EMC7, EMC8, EMD, EME1, EME2, EMG1,
EMG1-1, EML2, EML3, EML6, EMSY, EMSY-DT, ENAM, ENDOG, ENDOV, ENO1, ENO1-AS1, ENPP3, ENSG00000004866, ENSG00000018607, ENSG00000064489, ENSG00000100101, ENSG00000103832, ENSG00000105793, ENSG00000108442, ENSG00000111780, ENSG00000112541, ENSG00000115239, ENSG00000116957, ENSG00000120709, ENSG00000124224,
ENSG00000124593, ENSG00000131982, ENSG00000132204, ENSG00000139323, ENSG00000141858, ENSG00000144455, ENSG00000144785, ENSG00000145391, ENSG00000145979, ENSG00000149557, ENSG00000156273, ENSG00000158169, ENSG00000163156, ENSG00000164053, ENSG00000166272, ENSG00000166848, ENSG00000167774, ENSG00000167807, ENSG00000170919, ENSG00000171483, ENSG00000174840, ENSG00000175779, ENSG00000176912, ENSG00000179038, ENSG00000179141,
ENSG00000179362, ENSG00000180385, ENSG00000181135, ENSG00000182109, ENSG00000182912, ENSG00000184220, ENSG00000184617, ENSG00000186301, ENSG00000186448, ENSG00000186854, ENSG00000187762, ENSG00000188002, ENSG00000188365, ENSG00000188477, ENSG00000196096, ENSG00000196295, ENSG00000196605, ENSG00000196826, ENSG00000197099, ENSG00000197536, ENSG00000197670, ENSG00000197882, ENSG00000197912, ENSG00000197943, ENSG00000198948,
ENSG00000200084, ENSG00000203546, ENSG00000203709, ENSG00000204529, ENSG00000205464, ENSG00000206090, ENSG00000206828, ENSG00000212127, ENSG00000213028, ENSG00000213033, ENSG00000213332, ENSG00000213433, ENSG00000213561, ENSG00000214045, ENSG00000214145, ENSG00000214347, ENSG00000214439, ENSG00000214900, ENSG00000215067, ENSG00000215154, ENSG00000215237, ENSG00000215283, ENSG00000215447, ENSG00000216966, ENSG00000217566,
ENSG00000217680, ENSG00000217825, ENSG00000220378, ENSG00000220412, ENSG00000221990, ENSG00000223402, ENSG00000223473, ENSG00000223508, ENSG00000223546, ENSG00000223621, ENSG00000223631, ENSG00000223635, ENSG00000223653, ENSG00000223745, ENSG00000223797, ENSG00000223831, ENSG00000223867, ENSG00000223899, ENSG00000223910, ENSG00000223973, ENSG00000223984, ENSG00000224032, ENSG00000224043, ENSG00000224063, ENSG00000224093,
ENSG00000224157, ENSG00000224252, ENSG00000224358, ENSG00000224366, ENSG00000224467, ENSG00000224493, ENSG00000224505, ENSG00000224620, ENSG00000224647, ENSG00000224689, ENSG00000224897, ENSG00000225039, ENSG00000225226, ENSG00000225406, ENSG00000225415, ENSG00000225418, ENSG00000225448, ENSG00000225506, ENSG00000225511, ENSG00000225585, ENSG00000225642, ENSG00000225652, ENSG00000225742, ENSG00000225746, ENSG00000225760,
ENSG00000225806, ENSG00000225880, ENSG00000225981, ENSG00000226005, ENSG00000226036, ENSG00000226220, ENSG00000226427, ENSG00000226536, ENSG00000226756, ENSG00000226803, ENSG00000226808, ENSG00000226853, ENSG00000226864, ENSG00000226964, ENSG00000226986, ENSG00000227038, ENSG00000227141, ENSG00000227175, ENSG00000227198, ENSG00000227492, ENSG00000227540, ENSG00000227543, ENSG00000227585, ENSG00000227706, ENSG00000227737,
ENSG00000227755, ENSG00000227775, ENSG00000227790, ENSG00000227813, ENSG00000227832, ENSG00000228111, ENSG00000228144, ENSG00000228167, ENSG00000228274, ENSG00000228286, ENSG00000228293, ENSG00000228327, ENSG00000228624, ENSG00000228700, ENSG00000228737, ENSG00000228782, ENSG00000228791, ENSG00000229048, ENSG00000229152, ENSG00000229204, ENSG00000229338, ENSG00000229365, ENSG00000229386, ENSG00000229388, ENSG00000229473,
ENSG00000229625, ENSG00000229647, ENSG00000229927, ENSG00000229999, ENSG00000230312, ENSG00000230337, ENSG00000230385, ENSG00000230409, ENSG00000230485, ENSG00000230530, ENSG00000230551, ENSG00000230612, ENSG00000230658, ENSG00000230710, ENSG00000230899, ENSG00000231154, ENSG00000231207, ENSG00000231210, ENSG00000231304, ENSG00000231328, ENSG00000231471, ENSG00000231513, ENSG00000231584, ENSG00000231743, ENSG00000231747,
ENSG00000231758, ENSG00000231770, ENSG00000231905, ENSG00000232212, ENSG00000232249, ENSG00000232594, ENSG00000232606, ENSG00000232756, ENSG00000232855, ENSG00000232912, ENSG00000232947, ENSG00000233013, ENSG00000233098, ENSG00000233170, ENSG00000233396, ENSG00000233509, ENSG00000233703, ENSG00000233751, ENSG00000233797, ENSG00000233806, ENSG00000233858, ENSG00000233937, ENSG00000234017, ENSG00000234061, ENSG00000234262,
ENSG00000234391, ENSG00000234494, ENSG00000234513, ENSG00000234518, ENSG00000234565, ENSG00000234604, ENSG00000234624, ENSG00000234647, ENSG00000234709, ENSG00000234773, ENSG00000234816, ENSG00000234984, ENSG00000235035, ENSG00000235105, ENSG00000235308, ENSG00000235319, ENSG00000235354, ENSG00000235494, ENSG00000235497, ENSG00000235549, ENSG00000235617, ENSG00000235619, ENSG00000235629, ENSG00000235685, ENSG00000235742,
ENSG00000235790, ENSG00000235945, ENSG00000235967, ENSG00000235993, ENSG00000236090, ENSG00000236240, ENSG00000236269, ENSG00000236445, ENSG00000236504, ENSG00000236508, ENSG00000236519, ENSG00000236596, ENSG00000236681, ENSG00000236763, ENSG00000236877, ENSG00000236911, ENSG00000237021, ENSG00000237054, ENSG00000237118, ENSG00000237154, ENSG00000237193, ENSG00000237298, ENSG00000237352, ENSG00000237436, ENSG00000237643,
ENSG00000237679, ENSG00000237729, ENSG00000237864, ENSG00000237945, ENSG00000237982, ENSG00000238178, ENSG00000238755, ENSG00000239332, ENSG00000239503, ENSG00000239552, ENSG00000239969, ENSG00000240063, ENSG00000240520, ENSG00000240708, ENSG00000240875, ENSG00000241721, ENSG00000241913, ENSG00000241991, ENSG00000242154, ENSG00000242162, ENSG00000242267, ENSG00000242736, ENSG00000242814, ENSG00000243025, ENSG00000243044,
ENSG00000243193, ENSG00000243280, ENSG00000244039, ENSG00000244479, ENSG00000244490, ENSG00000244879, ENSG00000245059, ENSG00000245552, ENSG00000245750, ENSG00000245958, ENSG00000246250, ENSG00000246263, ENSG00000246283, ENSG00000246560, ENSG00000247199, ENSG00000247324, ENSG00000247570, ENSG00000248101, ENSG00000248275, ENSG00000248456, ENSG00000248846, ENSG00000248867, ENSG00000248884, ENSG00000248925, ENSG00000249069,
ENSG00000249129, ENSG00000249175, ENSG00000249253, ENSG00000249288, ENSG00000249293, ENSG00000249345, ENSG00000249572, ENSG00000249590, ENSG00000249673, ENSG00000249738, ENSG00000249776, ENSG00000249795, ENSG00000249898, ENSG00000249936, ENSG00000250299, ENSG00000250339, ENSG00000250496, ENSG00000250636, ENSG00000250644, ENSG00000250678, ENSG00000250762, ENSG00000250984, ENSG00000251003, ENSG00000251111, ENSG00000251131,
ENSG00000251195, ENSG00000251209, ENSG00000251298, ENSG00000251299, ENSG00000251445, ENSG00000251583, ENSG00000251584, ENSG00000252211, ENSG00000253227, ENSG00000253233, ENSG00000253320, ENSG00000253395, ENSG00000253428, ENSG00000253455, ENSG00000253456, ENSG00000253483, ENSG00000253546, ENSG00000253603, ENSG00000253618, ENSG00000253669, ENSG00000253695, ENSG00000253702, ENSG00000253779, ENSG00000253817, ENSG00000253819,
ENSG00000253845, ENSG00000253981, ENSG00000254119, ENSG00000254120, ENSG00000254275, ENSG00000254308, ENSG00000254483, ENSG00000254518, ENSG00000254537, ENSG00000254680, ENSG00000254692, ENSG00000254699, ENSG00000254732, ENSG00000254733, ENSG00000254791, ENSG00000254860, ENSG00000254879, ENSG00000254929, ENSG00000255027, ENSG00000255073, ENSG00000255138, ENSG00000255139, ENSG00000255198, ENSG00000255234, ENSG00000255254,
ENSG00000255257, ENSG00000255292, ENSG00000255331, ENSG00000255376, ENSG00000255439, ENSG00000255508, ENSG00000255513, ENSG00000255517, ENSG00000255547, ENSG00000255568, ENSG00000255663, ENSG00000255723, ENSG00000255835, ENSG00000255968, ENSG00000255992, ENSG00000256028, ENSG00000256077, ENSG00000256100, ENSG00000256206, ENSG00000256262, ENSG00000256377, ENSG00000256407, ENSG00000256500, ENSG00000256514, ENSG00000256552
